Organism: Homo sapiens
Source: DoRothEA
Confidence scale: A (highest, curated) to E (lowest, predicted from motifs or co-expression)

Confidence C, negative mode of regulation (1):
- IRF7 (interferon regulatory factor 7)

Confidence C, positive mode of regulation (60):
- SP140 (SP140 nuclear body protein)
- KDM4C (lysine demethylase 4C)
- RFX3 (regulatory factor X3)
- WNK1 (WNK lysine deficient protein kinase 1)
- SLC12A3 (solute carrier family 12 member 3)
- CDYL (chromodomain Y like)
- ZC3H12D (zinc finger CCCH-type containing 12D)
- CCDC88C (coiled-coil and HOOK domain protein 88C)
- RAPGEF1 (Rap guanine nucleotide exchange factor 1)
- CHL1 (cell adhesion molecule L1 like)
- GRM7 (glutamate metabotropic receptor 7)
- CAMK4 (calcium/calmodulin dependent protein kinase IV)
- CD86 (CD86 molecule)
- SYNE2 (spectrin repeat containing nuclear envelope protein 2)
- DTNB (dystrobrevin beta)
- PRDM1 (PR/SET domain 1)
- DOCK10 (dedicator of cytokinesis 10)
- NDRG1 (N-myc downstream regulated 1)
- ELMO1 (engulfment and cell motility 1)
- PAX5 (paired box 5)
- IRAG2 (inositol 1,4,5-triphosphate receptor associated 2)
- CD40 (CD40 molecule)
- ITPR1 (inositol 1,4,5-trisphosphate receptor type 1)
- BANK1 (B cell scaffold protein with ankyrin repeats 1)
- PARP15 (poly(ADP-ribose) polymerase family member 15)
- SP110 (SP110 nuclear body protein)
- ITGAX (integrin subunit alpha X)
- RUBCNL (rubicon like autophagy enhancer)
- WNT5B (Wnt family member 5B)
- IL21R (interleukin 21 receptor)
- CIITA (class II major histocompatibility complex transactivator)
- TRABD2A (TraB domain containing 2A)
- ECE1 (endothelin converting enzyme 1)
- IKZF1 (IKAROS family zinc finger 1)
- UCP2 (uncoupling protein 2)
- GSDME (gasdermin E)
- ARHGAP24 (Rho GTPase activating protein 24)
- ZNF608 (zinc finger protein 608)
- BHLHE40 (basic helix-loop-helix family member e40)
- TNFAIP8 (TNF alpha induced protein 8)
- TBC1D4 (TBC1 domain family member 4)
- TENM4 (teneurin transmembrane protein 4)
- PDCD1LG2 (programmed cell death 1 ligand 2)
- NUP210 (nucleoporin 210)
- CNTN4 (contactin 4)
- XBP1 (X-box binding protein 1)
- RASSF2 (Ras association domain family member 2)
- GMDS (GDP-mannose 4,6-dehydratase)
- PPFIBP2 (PPFIB scaffold protein 2)
- VOPP1 (VOPP1 WW domain binding protein)
- BCL11A (BCL11 transcription factor A)
- GRAMD2B (GRAM domain containing 2B)
- RASSF5 (Ras association domain family member 5)
- WSCD2 (WSC domain sialate O sulfotransferase 2)
- PIK3AP1 (phosphoinositide-3-kinase adaptor protein 1)
- BBS9 (Bardet-Biedl syndrome 9)
- KLHL6 (kelch like family member 6)
- IL16 (interleukin 16)
- DLGAP1 (DLG associated protein 1)
- ST14 (ST14 transmembrane serine protease matriptase)

Transcription factor: SPIB (Spi-B transcription factor)
